MYNN (myoneurin)
Homo sapiens, ChEA3, Enrichr query co-occurrence library

Content: the 300 genes that most often appear with the factor in gene lists submitted for enrichment analysis

Co-occurring genes (299):
NCOA3, CTDSP2, BHLHE40, PDPK1, POLR1G, NR3C1, SP3, ZNF148, EGR1, MBNL1, FEM1C, LRIG1, COLEC11, KLHL24, RBM39, HBP1, TBL1XR1, EIF4A2, ZNF292, ARID5B, TRAF3, JUN, ZBTB44, LCOR, SKIL,
HNRNPU, DMTF1, SIRT1, PMEPA1, HOOK2, BCLAF1, IFRD1, PIK3R1, IL6ST, TFAM, ARID4B, NAP1L1, MCM2, KLF6, BCL6, SLC33A1, ERBIN, BTG1, RO60, HOOK1, MAT2B, RORA, INTS6, NFAT5, EFNA2,
FOXO3, PXDN, PHIP, FOS, BRWD1, MATR3, FANCA, HECA, MELTF, CHD9, CCNT2, ATRX, PRNP, MDM4, EPRS1, POLR1B, FXR1, CHD1, LIFR, FBXL3, ZBTB10, CHD2, NIPBL, ARRDC3, CREB1,
CEP350, PHC3, IRF2BP2, STAG2, SLC38A2, PUM2, ADD3, INSL6, PDCD10, ITM2C, PHF3, NFIA, RB1, SOS1, USP34, ECT2, ZZZ3, RB1CC1, SMC4, PIK3CA, CCNG2, TIA1, CLK4, ANKRD12, KLF9,
GNPDA1, RPS6KB1, MEF2A, SRCAP, PRKCSH, ID2, ZFP36L1, PRP4K, ELK4, TRIB1, ATP11B, DUSP12, KMT5B, BBX, VPS13B, KLF12, HHAT, MGAM, PIGU, USP1, MIER1, N4BP2, DDR2, TNFAIP3, XRN1,
DDIT4, RIOK2, CHD6, STK17B, RGS2, KDM3A, JMJD1C, TCF7L2, NMD3, HIF1A, FOXN2, NFE2L2, DDIT3, ASF1A, RSBN1, MTF2, SLC25A36, FOXN3, PPM1A, USP15, MIER3, NR1D2, BAZ2B, PKN2, KLF4,
AURKB, DUSP6, KLF10, TFRC, VEGFA, FOXP1, TNPO1, RICTOR, ARID2, MYC, SRSF3, NEK7, PPP1R15B, TXNIP, ZNF638, SMAD4, CD55, YTHDF3, TSC22D2, LPP, ZMYM2, IVNS1ABP, DHX8, MBD1, SP1,
FBXO11, PTEN, FOSL2, DENND4A, BRIP1, TANK, CITED2, PPP4R3B, AFF4, NF1, MED13, OXR1, CELSR1, SMIM29, TGIF1, ATP1B1, GOLIM4, CAMK2D, ATP2B1, ZFP36L2, SMAD5, ATM, WAC, TIPARP, PTBP3,
PNISR, CNOT6L, REL, MORC3, GDNF, ABCA1, ETNK1, OSBPL8, CPEB4, IRF1, ARHGEF12, SREK1, PHF20L1, ALCAM, LYPLA1, JADE1, PBRM1, CSNK1G3, ZC3H12C, TBC1D15, GPBP1, TWF1, NFYA, CREBRF, PCMTD2,
MCL1, B3GNT2, LUC7L3, NFKBIZ, NRIP1, SRSF7, BTG2, STAT1, TTC14, CEBPZ, ARMC8, PAPOLA, AZIN1, SMARCA2, UBE2W, SRSF11, WNK1, ZFX, NFKBIA, EIF5, NUP153, TRA2B, ZFAND5, KMT2A, ZKSCAN1,
MLLT10, NR4A2, CISD2, INSL3, TSC22D3, G2E3, FNDC3A, GATD3, SMAD2, TMF1, RBL2, RAD21, WTAP, RAB18, YME1L1, DHX15, AFF1, GADD45A, RASA2, GTPBP4, MBNL2, ENY2, PMS1, PTP4A3, XPO1,
SGK3, CAB39, ZBTB41, HLTF, NLRP6, C1GALT1, RPS6KA3, PPP6R3, MTFR1, PSMC6, MEF2D, CREBBP, PTPN4, UBE2D3, PCF11, CEP57, SGK1, BPTF, EP300, GBE1, DMXL1, CD47, PDE4DIP, SEC62
